Organism: Homo sapiens
Source: ChEA3 tissue library, muscle
Content: genes co-expressed with the factor in samples of this tissue

Co-expressed genes (300):
KISS1R, MIR1199, CPLX1, HK2P1, KCNN1, NMB, GABRD, INHA, CBLN1, ENO2, C2orf72, RAP1GAP, NEFL, EFNB1, RCOR2, VWA1, SRRM3, SIPA1, ARHGAP45, BEND5, LPAR5, LHX1, NYAP1, MMP28, SNCB,
TRIM47, ATP1A3, NACAD, CACNA1I, BX842568.1, ISM2, ADGRB1, DEF6, PLEKHB1, GZMM, DDX41, NME3, PIM3, TRABD, MIIP, INAFM1, ENTPD2, SLC12A7, ABCG4, CERS1, MELTF, BSG, FBXL15, LRRC75B, MTFP1,
SAP25, C4B, LRCH4, MTCO1P40, SAMD1, DEGS2, SIGIRR, RNF208, TMUB1, C11orf21, CC2D1A, RAB3A, RNASET2, N4BP3, MTND4P12, EFNA3, PSAPL1, DENND1C, TTBK1, RGL2, ESPN, DTX1, RALGDS, CYP1A1, JUND,
CTD-2576F9.1, FA2H, GRK2, PAGR1, FBRS, THAP8, TAF1C, HDHD5, FMO1, QARS, METTL26, SSBP4, FAM219A, NAPSB, RNF44, PPP2R5B, ANTKMT, ADCY8, NOP53, DHRS13, GPI, SIN3B, RGS14, RUSC1, TPRN,
FAM156B, ABCA2, TMEM259, SF3A2, JAKMIP1, FOXD2, TMEM74B, PALM3, RASGEF1A, RFNG, PCP2, KIF1A, GJB2, PTGDS, HK2, SEMA4B, NR1H3, DDT, NR2F6, RAB20, FIZ1, COL9A2, ZNF579, BARX1, GRAMD1A,
GALK1, SAC3D1, SLC2A1, BTBD2, ECRG4, APOD, ALLC, NCKIPSD, FZD10, B4GALNT4, MAP1LC3A, SYNGR3, WASHC1, PHF1, DNAJC4, CASKIN1, RAB6B, RHOU, PTPRN2, PLK5, CD164L2, NRARP, PCDH8, PPT2, SDHAF1,
WASH3P, ELFN1, MIA, CDC42BPG, F12, TLE6, CDC34, ZNF581, TAB1, GIT1, DAZ2, KIAA2013, ITGB4, EFNA1, ZFYVE19, TSC22D4, MED16, DCDC2C, ARHGEF16, POU2AF3, ARHGAP4, IRF8, PGGHG, ABHD17A, AXIN1,
CDK16, MAD2L2, RAI1, PDZD4, FOXA3, XKR8, C4A, ZFTRAF1, CPOX, INSRR, ARL8A, IRF2BP1, LEF1, GLI4, ZCCHC3, DOT1L, SLC26A6, CDC42EP5, CST3, LONP1, RAB24, DCHS1, KIF26A, CNTFR, MAG,
GRIN3B, PNOC, CTDSP1, CLSTN3, SHC2, SYNGR1, CFAP410, ABHD8, DNAJB2, GDF1, PELP1, AL513523.1, AL513523.2, WBP2, CRTC2, ZNF787, EMD, VPS37D, KRT8P8, ZNF467, PLPPR5, PPP1R13L, BAIAP3, FBRSL1, DNLZ,
FHIP1B, DIO3, GARIN5A, RAB40C, BCAN, GGT1, RNF167, C2CD4C, ZNF775, NFKBIL1, ABCB6, EFNA2, SULT4A1, EVL, RAB3IL1, SDK2, GDF2, KMT2B, AC234582.2, GGA3, INTS15, PTOV1, H1-10, KLK13, SLC16A11,
PKDCC, ZNF385A, TMED1, ZBTB42, TMC6, RHOT2, ZFPM1, ATG9A, TUBB2B, TLE2, PKN1, PGBDF, PWWP2B, EPOP, RPS6KA1, GCGR, NELFB, HDAC3, BBC3, GADD45GIP1, GUSB, MRPS26, RALY, SYVN1, TP53I13,
FOXP4, DLG4, RP11-815J4.7, MLST8, DUSP8, VAMP2, VEGFB, XAB2, HSPBP1, AKAP17A, CLPP, UBALD1, TELO2, BAG6, SLC33A2, PTPRN, ZNF777, GAS7, COMTD1, CXCR4, AGPAT1, CTD-2587H24.4, ALKBH7, CHERP, RP11-109L13.1

Transcription factor: ASCL2 (achaete-scute family bHLH transcription factor 2)
